Gene set: maxillary
Species: Homo sapiens
Database: Harmonizome dataset GeneRIF Biological Term Annotations
Set type: biological term
Association: gene-biological term associations from literature-supported statements describing functions of genes
Measurement: association by literature curation

Genes (13):
- EDA (ectodysplasin A)
- KIT (KIT proto-oncogene, receptor tyrosine kinase)
- MSX1 (msh homeobox 1)
- NOS3 (nitric oxide synthase 3)
- PAX9 (paired box 9)
- PDGFRA (platelet derived growth factor receptor alpha)
- RUNX2 (RUNX family transcription factor 2)
- TAPBP (TAP binding protein)
- TNFRSF11B (TNF receptor superfamily member 11b)
- TNFSF11 (TNF superfamily member 11)
- TP53 (tumor protein p53)
- VEGFA (vascular endothelial growth factor A)
- WNT10A (Wnt family member 10A)
